Organism: Aspergillus nidulans FGSC A4
Source: Gene Ontology annotations
Aspect: molecular function
Evidence codes: IEA electronic annotation

Genes annotated directly (1):
- ANIA_06993: enables, IEA

GO term: guanine phosphoribosyltransferase activity
Catalysis of the reaction: GMP + diphosphate = guanine + 5-phospho-alpha-D-ribose 1-diphosphate.
Identifier: GO:0052657
Parent terms: is a purine phosphoribosyltransferase activity
